Breast_Sotiriou03_606genes_ER
Homo sapiens, GeneSigDB

Table 6. Genes that discriminate ER positive to ER negative breast tumors Emptywell = Sequence Verification Uknown

Tissue: Breast
Study organism: Human
Platform: Custom cDNA Array
Source paper: PMID 12917485, Table61

Genes (468):
ABCD3, AC012621.2, AC091390.3, ACADSB, ACAP3, ACP1, ADAM15, ADIRF, ADSL, AGA, AHCYL1, AIG1, AIM2, AK2, AKAP10, ALDH1A3, ALDH3B1, ANOS1, AOC3, APOBEC3B, ARG2, ARL4C, ARPC2, ASAH1, ASF1A,
ATF4, ATP1B3, AURKB, BAP1, BBOF1, BCAT2, BCL2, BCL2A1, BCL2L2, BCL7B, BHLHE40, BIRC3, BMI1, BNIP3L, BSG, BTF3, BTG2, BUB1, BUD31, C18orf32, C1QC, C4A, CACNA2D2, CALU, CAPN12,
CASP10, CASTOR3P, CBS, CCL13, CCL18, CCL19, CCNE1, CCNG2, CCNY, CCR1, CD180, CD37, CD38, CD3D, CD40, CD46, CD53, CD59, CD79A, CD83, CD86, CDC20, CDC25B, CDK16, CDK2AP1,
CDK5, CDK7, CDKN2A, CEACAM5, CENPF, CETN3, CFAP69, CFLAR, CHI3L1, CITED2, CLCN3, CLIC1, CLIP3, CLK2, CNOT9, CNTD1, COCH, COG2, COL9A3, COPS8, COQ6, CORO1A, CP, CPN2, CREBBP,
CSF2RB, CSK, CSNK1G2, CTNNA1, CTSC, CX3CL1, CXCL1, CXCL10, CXCL5, CXCL9, CXCR2, CXCR4, CXCR5, CYP4B1, CYTH4, CYTIP, DCTD, DCTN1, DEFA1B, DHX34, DLEU1, DMWD, DNAAF1, DNAAF4, DPP6,
DRAP1, DRG1, DSC2, DUSP5, E2F3, E2F5, EDN1, EIF2B5, EIF3G, ELF1, ELF4, ELP2, EMP2, ENPP1, EPC1, EPHB3, EPHB6, ERI3, ESR1, FABP5, FABP7, FADD, FAM13A, FAS, FASTKD4,
FCGRT, FDPS, FEM1B, FEN1, FERMT3, FLNB, FOLR2, FOXC1, FRY, FTH1, FUCA1, FURIN, FUT8, FYN, GABRP, GAMT, GARS1, GATA3, GATA6, GBP1, GCSAM, GET1, GLT8D1, GLUD1, GMFB,
GMPS, GOLGB1, GPD1L, GPM6B, GPX3, GSS, GSTM2, GSTM3, H2AZ2, HACD3, HCK, HDAC2, HLA-A, HLA-DQA1, HLA-DQB1, HLA-E, HMGA1, HMGCL, HMOX1, HNRNPA1, HNRNPH2, HOXD1, HPN, HS3ST1, HSD17B4,
HSPA1B, ID1, IDO1, IFI16, IFI27, IFNGR1, IFT46, IGF1, IL15RA, IL18R1, IL2RG, IL32, IL6R, IL6ST, IL7, ILK, IMPACT, IMPDH1, INPP5K, IRAK1, IRF7, IRS1, ISL1, ITGA5, ITGA6,
ITGAE, ITGB5, ITM2C, KHNYN, KIAA0232, KLF6, KLK5, KRT5, KRT6B, KRT7, LAD1, LAT, LCP1, LDHB, LDLRAD4, LGALS14, LIG3, LMNB2, LOX, LOXL2, LPIN1, LRBA, LRP8, LRRC17, LRRC8B,
LSP1, LTA, LYN, LYZ, MAN2C1, MAP2K3, MAP2K6, MAP3K14, MAPRE2, MCM3, MCM6, ME1, MFAP1, MFGE8, MGST2, MIDEAS, MMP1, MMP7, MMP9, MORF4L2, MPND, MPP7, MRPL3, MRPS12, MS4A1,
MSN, MST1R, MT1H, MT1X, MTM1, MUC1, MYB, MYBL1, MYBL2, MYC, MYO6, NAA10, NCAPH2, NCF1, NCK1, NCKAP1L, NFATC1, NFATC3, NFATC4, NFIB, NHERF1, NHERF2, NHSL3, NME3, NMI,
NOP2, NPY1R, NR1D2, NRAP, NSF, NUMA1, NUTF2, OAS1, OBSL1, ODC1, PAG1, PAK1, PAWR, PDCD4, PDCD5, PDE7A, PDHA1, PELI1, PFKP, PIGT, PLA2G7, PLA2R1, PLAAT3, PLAUR, PLCG2,
PLEK, PLIN3, PLK1, PLPP3, PNOC, PNP, POLR2K, POPDC2, POSTN, PPP2CA, PPP2R3A, PPP2R5A, PPP3CB, PRDX3, PRELID1, PRKAR1A, PRKCB, PRNP, PROM1, PRSS23, PSMB9, PSME4, PTP4A1, PTP4A2, PTPRA,
PTPRC, PTPRR, PTPRS, PTPRT, PUM3, QSOX1, RAB31, RAB6A, RAB7A, RABEP1, RAF1, RALB, RALGAPA1, RALGPS2, RARG, RASA1, RB1CC1, RBM34, RBM38, RET, RETREG3, RGS5, RHOB, RNF103, RNF14,
RP11-468E2.1, RPIA, RPL27, RPL27A, RRP1B, RUBCNL, RUNX1, S100A12, SDC4, SDHB, SEC24C, SELL, SEMA3C, SEMA4D, SETD7, SFRP1, SHMT2, SHROOM3, SIAH2, SLA, SLAMF1, SLC15A2, SLC39A6, SLC7A5, SLC7A7,
SLK, SMN1, SMOX, SNAPC2, SNX1, SNX14, SOCS1, SOCS2, SOD2, SOX4, SPARC, SRARP, SRP9, SRPK1, SRPK2, SRSF5, ST6GALNAC2, ST8SIA1, STARD10, STK38, STK39, STRA13, SYK, TAF12, TAF1D,
TAX1BP1, TBCA, TFF3, TGFB3, THY1, TNFAIP3, TNFRSF25, TNK2, TOR1A, TPD52, TRAF3, TRAFD1, TRIM29, TRIP4, TRIQK, TSG101, TTYH3, TUBA4A, TUBB, TULP4, TUT4, UBE2D3, UBL4A, UBXN2B, UCHL1,
UCK2, UCP2, UNC119, UQCRQ, VAMP2, VCAM1, VGLL4, WAS, WDR31, WFDC2, WWP1, XBP1, XPA, ZBTB18, ZCCHC9, ZFP36L2, ZMYND11, ZNF24
